Highly expressed in Macrophage alveolar
Mus musculus, miEAA, Cellular miRNAome Highly expressed mature

microRNAs (12):
mmu-let-7b-5p, mmu-let-7c-5p, mmu-let-7f-5p, mmu-miR-146b-5p, mmu-miR-181a-5p, mmu-miR-191-5p, mmu-miR-22-3p, mmu-miR-26a-5p, mmu-miR-30a-5p, mmu-miR-378a-3p, mmu-miR-423-3p, mmu-miR-92a-3p
